# 19530251_suppinfo3

Organism: Homo sapiens
Source: Harmonizome dataset GeneSigDB Published Gene Signatures
Set type: PubMedID
Association: gene-PubMedID associations by PubMedID of publication reporting gene signature
Measurement: association by data aggregation

Genes (66):
- JPH4 (junctophilin 4)
- ARHGEF17 (Rho guanine nucleotide exchange factor 17)
- CD82 (CD82 molecule)
- PELI1 (pellino E3 ubiquitin protein ligase 1)
- SPRR3 (small proline rich protein 3)
- LIG3 (DNA ligase 3)
- IL1R2 (interleukin 1 receptor type 2)
- EXTL2 (exostosin like glycosyltransferase 2)
- ACAT2 (acetyl-CoA acetyltransferase 2)
- OSBPL8 (oxysterol binding protein like 8)
- NGDN (neuroguidin)
- SLC9D1 (solute carrier family 9 member D1)
- PPTC7 (protein phosphatase targeting COQ7)
- ANKZF1 (ankyrin repeat and zinc finger peptidyl tRNA hydrolase 1)
- C6orf136 (chromosome 6 open reading frame 136)
- TRMT10B (tRNA methyltransferase 10B)
- EEIG1 (estrogen-induced osteoclastogenesis regulator 1)
- MAPRE2 (microtubule associated protein RP/EB family member 2)
- ADAM12 (ADAM metallopeptidase domain 12)
- CALR (calreticulin)
- TACC1 (transforming acidic coiled-coil containing protein 1)
- ERCC5 (ERCC excision repair 5, endonuclease)
- WAC (WW domain containing adaptor with coiled-coil)
- TMEM181 (transmembrane protein 181)
- CNNM3 (cyclin and CBS domain divalent metal cation transport mediator 3)
- NDRG1 (N-myc downstream regulated 1)
- NUP62 (nucleoporin 62)
- EFNB2 (ephrin B2)
- RPA2 (replication protein A2)
- SPATA13 (spermatogenesis associated 13)
- ST3GAL5 (ST3 beta-galactoside alpha-2,3-sialyltransferase 5)
- DARS1 (aspartyl-tRNA synthetase 1)
- MTPN (myotrophin)
- CEP350 (centrosomal protein 350)
- S100A9 (S100 calcium binding protein A9)
- MRPS17 (mitochondrial ribosomal protein S17)
- RTN1 (reticulon 1)
- HELZ (helicase with zinc finger)
- PI3 (peptidase inhibitor 3)
- B4GALT1 (beta-1,4-galactosyltransferase 1)
- HSPA12A (heat shock protein family A (Hsp70) member 12A)
- PCDH1 (protocadherin 1)
- RBL2 (RB transcriptional corepressor like 2)
- ERRFI1 (ERBB receptor feedback inhibitor 1)
- HIVEP2 (HIVEP zinc finger 2)
- CCNI (cyclin I)
- ST6GALNAC2 (ST6 N-acetylgalactosaminide alpha-2,6-sialyltransferase 2)
- AQP3 (aquaporin 3 (Gill blood group))
- KRT5 (keratin 5)
- YIPF5 (Yip1 domain family member 5)
- SPATA20 (spermatogenesis associated 20)
- EGFR (epidermal growth factor receptor)
- SDCCAG8 (SHH signaling and ciliogenesis regulator SDCCAG8)
- KLK2 (kallikrein related peptidase 2)
- HSP90B1 (heat shock protein 90 beta family member 1)
- LOXL3 (lysyl oxidase like 3)
- SEC14L1 (SEC14 like lipid binding 1)
- DDX24 (DEAD-box helicase 24)
- CMTM4 (CKLF like MARVEL transmembrane domain containing 4)
- NUP50 (nucleoporin 50)
- JPH3 (junctophilin 3)
- REXO1 (RNA exonuclease 1 homolog)
- CPNE3 (copine 3)
- ZNF395 (zinc finger protein 395)
- ARHGAP22 (Rho GTPase activating protein 22)
- LDHA (lactate dehydrogenase A)

Study: PMID:19530251
Link: http://genesigdb.org/genesigdb/signaturedetail.jsp?signatureId=19530251_suppinfo3
